Set: sod3
Species: Homo sapiens
Database: Harmonizome dataset GeneRIF Biological Term Annotations
Description: superoxide dismutase 3, extracellular. This gene encodes a member of the superoxide dismutase (SOD) protein family. SODs are antioxidant enzymes that catalyze the dismutation of two superoxide radicals into hydrogen peroxide and oxygen. The product of this gene is thought to protect the brain, lungs, and other tissues from oxidative stress. The protein is secreted into the extracellular space and forms a glycosylated homotetramer that is anchored to the extracellular matrix (ECM) and cell surfaces through an interaction with heparan sulfate proteoglycan and collagen. A fraction of the protein is cleaved near the C-terminus before secretion to generate circulating tetramers that do not interact with the ECM. [provided by RefSeq, Jul 2008] (NCBI Entrez Gene Database, 6649)
Set type: biological term
Association: gene-biological term associations from literature-supported statements describing functions of genes
Measurement: association by literature curation

Genes (9):
ATOX1 CAT MIR21 NQO1 NQO2 SOD1 SOD2 SOD3 TNF
